# ionocyte differentiation

Organism: Danio rerio
Source: Gene Ontology annotations
Aspect: biological process
Evidence codes: IMP mutant phenotype

The process in which a relatively unspecialized cell acquires specialized structural and/or functional features of an ionocyte. Ionocytes are specialized epithelial cells that contribute to osmotic homeostasis.

Genes annotated directly (3):
- mafba (MAF bZIP transcription factor Ba): acts upstream of or within, IMP PMID:34829928
- foxi3a (forkhead box I3a): acts upstream of or within, IMP PMID:17555741
- foxi3b (forkhead box I3b): acts upstream of or within, IMP PMID:17555741

Identifier: GO:0062236
Parent terms: is a epithelial cell differentiation
